# Amitrole

Organism: Homo sapiens
Source: Harmonizome dataset CTD Gene-Chemical Interactions
Set type: chemical
Association: gene-chemical associations by manual literature curation
Measurement: association by literature curation

A member of the class of triazoles that is 1H-1,2,4-triazole substituted by an amino group at position 3. (Chemical Entities of Biological Interest Ontology, CHEBI_40036)

Genes (16):
ABCB6, AGT, APP, CASP3, CAT, CYP2E1, ENDOG, EPO, MAP1LC3A, NFKBIA, NGF, SOD2, TFRC, TG, TNF, TPO

Link: http://ctdbase.org/detail.go?type=chem&acc=D000640
